GO term: 4-alpha-hydroxytetrahydrobiopterin dehydratase activity
Species: Bos taurus
Database: Gene Ontology annotations
Description: Catalysis of the reaction: (6R)-6-(L-erythro-1,2-dihydroxypropyl)-5,6,7,8-tetrahydro-4a-hydroxypterin = (6R)-6-(L-erythro-1,2-dihydroxypropyl)-7,8-dihydro-6H-pterin + H2O.
Identifier: GO:0008124
Synonyms: 4a-hydroxytetrahydrobiopterin dehydratase activity; pterin-4-alpha-carbinolamine dehydratase activity; pterin-4a-carbinolamine dehydratase activity
Parent terms: is a hydro-lyase activity
Aspect: molecular function
Evidence codes: IBA biological aspect of ancestor; IEA electronic annotation; ISS sequence or structural similarity

Genes annotated directly (2):
- PCBD1 (pterin-4 alpha-carbinolamine dehydratase 1): enables, IEA; ISS; IBA
- TXNDC15 (thioredoxin domain containing 15): enables, IEA
